Organism: Homo sapiens
Source: DIANA-TarBase v9

Targets supported by HITS-CLIP (16):
ASH1L DCC DEXI DIP2A ENSG00000241489 EPHA5 IDS NR2F1 ORC5 PLPPR4 PPP1R9A RAB1A SLC4A7 SYNCRIP UBE2K USP12

microRNA: hsa-miR-548ao-5p
